Organism: Homo sapiens
Source: DisGeNET, all sources
Class: Finding

Score 0.3 or more (1):
- ACTG1 (actin gamma 1)

Score 0.1 to 0.3 (210):
ACTB, ADSL, AGL, AGTR2, ATIC, ATRX, BCR, BMP2, CACNA1C, CDC42, CDH11, CDK6, CLCN4, CLTC, CREBBP, CRKL, CSNK2A1, CTNNB1, DLG3, DMD, ATN1, SLC26A2, DVL1, DVL3, DYRK1A,
PHC1, EP300, EXT1, ACSL4, BPTF, FBN1, MTOR, GDI1, GJB2, HCFC1, IGF1R, SNHG14, IRF6, KCNJ2, KIF11, SMAD4, MAF, MECP2, MID1, KMT2A, NDN, NFIA, NONO, ROR2, OCRL,
OPHN1, PAK3, PBX1, PDGFRB, PITX2, PMM2, MAPK1, PSMD12, PTPN11, RAD21, DPF2, RPL10, RPS6KA3, STIL, SMARCC2, SMARCE1, SNRPN, SON, SOS1, SOX11, SYP, SYT1, TAF1, TAF6, TAF13,
TCF20, TSPAN7, TRPS1, WNT5A, ZNF711, ZNF41, MKRN3, PCGF2, KAT6A, USP9X, KDM5C, SMC1A, NAA10, TRRAP, OFD1, PPM1D, AP3B1, CDK10, CDK13, DPM2, HERC2, SMC3, ARHGEF2, NOG, COPB2,
TRIP11, NRXN1, COG1, ARHGEF6, CEP135, FRMPD4, TMEM94, KIF14, AMMECR1, MED12, GNE, HUWE1, PQBP1, MKRN3-AS1, ZBTB18, SEC23A, STAG2, CPLX1, CLP1, MID2, CIT, POLR3A, IL1RAPL1, MAN1B1, PUF60,
CNKSR2, CEP152, KDM1A, IQSEC2, POGZ, ANKLE2, MAPK8IP3, RHOBTB2, PACS2, NCAPD3, SPECC1L, ADNP, EXOSC2, PIGN, NPAP1, FTSJ1, NIPBL, SETBP1, CNTNAP2, DCPS, ANKRD11, PYCR2, SLC25A24, WAC, OTUD6B,
PTRH2, BCL11A, MAGEL2, QRICH1, PHIP, SETD5, TRAPPC14, PIGV, PACS1, CDK5RAP2, MBD5, MCTP2, LMBRD1, CPAP, HDAC8, KIF15, KNL1, ADGRG6, GATAD2B, TBC1D24, ARID1B, WDR19, PIEZO2, STEEP1, BCL11B,
UPF3B, ALG12, MCPH1, ALG13, CEP63, LAS1L, TRAPPC9, FAR1, RNF135, SLC9A7, MYO18B, MFSD2A, UBE3B, CCNQ, PGAP3, IFT43, CHST14, RAB39B, PTCHD1, B3GLCT, PWAR1, SASS6, GLIS3, ARX, EBF3,
NALCN, ASPM, WDR62, UNC80, SNORD115-1, ZNF81, USP27X, PWRN1, SNORD116-1, RNU4ATAC

Disease: Thin upper lip vermilion
UMLS: C1865017
